# cellular response to ethanol

Organism: Escherichia coli K-12
Source: Gene Ontology annotations
Aspect: biological process
Evidence codes: IEP expression pattern

Any process that results in a change in state or activity of a cell (in terms of movement, secretion, enzyme production, gene expression, etc.) as a result of an ethanol stimulus.

Genes annotated directly (1):
- ycfJ (PF05433 family protein YcfJ): acts upstream of or within, IEP PMID:37909716

Identifier: GO:0071361
Parent terms: is a response to ethanol; is a cellular response to alcohol
